Organism: Homo sapiens
Source: Harmonizome dataset COSMIC Cell Line Gene CNV Profiles
Set type: cell line
Association: gene-cell line associations by copy number variation of gene across cell lines
Measurement: copy number variation by microarray

High copy number (557):
SEZ6L2 ATXN2L DOC2A NHERF2 NFATC2IP HS3ST6 JMJD8 LINC00254 CD19 WFIKKN1 SNORD60 TMEM186 DNASE1L2 LOC100134368 MIR3677 SULT1A4 SULT1A3 CHTF18 MIR3176 SNORA78 NME4 RNPS1 ANTKMT NOXO1 E4F1
PKD1 PIGQ MIR4517 MIR4516 MIR1225 RNF151 TAOK2 TBC1D10B HAGHL ASPHD1 RHOT2 TUFM QPRT PMM2 MIR4717 SEPTIN1 PAGR1 MYL11 SLC7A5P1 CEMP1 ZNF747 SLX1B-SULT1A4 MVP RAB40C ZNF785
ZNF48 BRICD5 ZNF768 NPW SYNGR3 DCTPP1 TRAF7 TSC2 WDR90 TEDC2 MIR940 TBL3 ZNF764 BOLA2 LOC613038 GNG13 MRPL28 FBXL16 ATP2A1 SPN KIF22 PRR25 SNORA10 ABCA3 HIRIP3
METTL22 SPNS1 AMDHD2 SLX1A CCNF CD2BP2 MIR5587 C16orf54 CORO1A MSLN ATP6V0C SNHG9 MIR3177 MIR662 MIR3180-5 MSRB1 RAB26 TMEM219 WDR24 PGAP6 RPUSD1 LOC613037 MIR4518 RPL3L MEIOB
MLST8 METTL26 CARHSP1 TMEM114 FIMP1 MIR4721 MAPK3 CASKIN1 SH2B1 CIAO3 CDIPT NDUFB10 ZG16 TBC1D24 KCTD13 STUB1 TLCD3B NTN3 MCRIP2 ZNF689 NTHL1 ZNF688 PDPK1 ABCA17P RRN3P2
GDPD3 FAHD1 SEPHS2 RPS2 DECR2 SNX29P2 LINC00235 RHBDL1 ZNF598 PRRT2 ZNF771 METRN ITGAL RAB11FIP3 LAT CCDC78 YPEL3 USP7 RABEP2 ALDOA MIR3178 ABAT MAZ PPP4C LOC606724
INO80E LOC100289092 ECI1 GFER NHLRC4 PGP CDIPTOSP TBX6 HAGH STX4 PRSS53 SSTR5 UBE2I CLCN7 TSR3 PHKG2 LOC100862671 BCL7C ORAI3 TPSD1 TPSAB1 MIR4519 ZNF646 SSTR5-AS1 SETD1A
STX1B UQCC4 FBRS VKORC1 CFAP119 LOC730183 FBXL19 GNPTG UNKL SRCAP HS3ST4 CTF1 PRR14 PTX4 C1QTNF8 CCDC154 BAIAP3 TELO2 TPSG1 ZNF629 LMF1 TPSB2 TMEM204 SOX8 RNF40
IFT140 MIR762 ZNF668 CACNA1H SLC16A3 HSD3B7 FBXL19-AS1 PYCARD SLC5A2 CSNK1D SNORA64 ITGAM RUSF1 ITGAD PRSS8 KRABD5 COX6A2 HSD17B7 ARMC5 PRSS36 ZNF267 YBX3P1 KAT8 CLUHP3 FUS
TRIM72 BCKDK AHSP TGFB1I1 ZNF843 ITGAX PYDC1 INSM1 RALGAPA2 NUF2 DDR2 SNAP25-AS1 SNRPB2 UAP1 RGS4 RGS5 UHMK1 ANKEF1 CYP2B6 CYP2A7 OTOR ZMIZ2 PURB H2AZ2 PPIA
PKHD1 INHBA-AS1 INHBA DDC FCGR1A H2BC18 H3C13 GJA8 CRCT1 GJA5 GPHRB LCE5A CRNN LCE3E LCE1F FLG LCE3A OPA1-AS1 ATP8B2 GPHRA AQP10 HAX1 NBPF8 FLG2 GRB10
OPA1 LCE6A S100A10 S100A11 SPRR1B SNX27 SMCP LCE2B LOC728989 LCE2A LCE2D THEM4 TCHHL1 SPRR1A LCE4A NBPF12 NBPF10 TCHH THEM5 FMO5 LTAP1 UBAP2L ATP13A5 ATP13A4 LCE1A
LCE1C LCE1B LOC100132111 MRPL9 COBL ACP6 CELF3 OAZ3 RORC PLAAT1 C2CD4D KPRP MIR190B HYDIN2 RPTN TDRKH LINGO4 CFAP141 TPM3 BCL9 SPRR3 KPLCE CHD1L LCE3D IVL
LCE2C SPRR2D MGC2889 RIIAD1 OTUD7B CREB3L4 MTMR11 BOLA1 SLC27A3 RPL22L1 LORICRIN H2AC21 CRTC2 RAB13 JTB EIF5A2 SV2A NBPF13P INTS3 DENND4B H2BC21 PRR9 RPS27 NUP210L H2AC20
LELP1 SPRR2B GATAD2B SPRR2E HRNR SPRR2C SPRR2F SLC39A1 SF3B4 SPRR4 LINC00624 SPRR2G PRKAB2 NPR1 S100A3 ILF2 S100A7P3 SPRR2A S100A4 S100A16 S100A14 S100A12 S100A9 S100A6 S100A8
S100A5 S100A13 S100A2 S100A7 PGLYRP4 PGLYRP3 CHTOP SNORA58 SNAPIN SLC7A14 CLDN11 S100A1 S100A7A SEC62 CA14 APH1A VPS45 ANP32E PLEKHO1 SLC2A2 MIR569 GPR160 CGN PRKCI LOC100128164
TUFT1 MIR554 PEX5L C1orf54 TNIK SKIL SAMD7 TTC14 LYSMD1 TIPE2 DNAJC19 FLJ46066 POM121L12 FXR1 SELENBP1 PHC3 SCNM1 MRPS21 CCDC39 PRPF3 RFX5 TNFAIP8L2-SCNM1 LOC284395 TMOD4 PSMD4
GABPB2 SETDB1 POGZ C1orf56 PIP5K1A CERS2 SEMA6C LRRC34 LRRC31 PSMB4 LRRIQ4 VSTM2B MLLT11 CDC42SE1 PI4KB VPS72 ZNF687 MYNN TERC MINDY1 ANXA9 BNIPL PRUNE1 CCNE1 ACTRT3
RPRD2 ARNT ENSA FALEC TARS2 HORMAD1 ECM1 CTSK CTSS GOLPH3L MIR4257 MCL1 ADAMTSL4 NSMCE2 TRIB1 RBFOX1 NUPR1 EIF3C SGF29 IGFALS MRPS34 NME3 SULT1A2 SULT1A1 NUBP2
JPT2 AXIN1 EME2 LUC7L SPSB3 MAPK8IP3 EIF3CL PPP2R3B ASMTL-AS1 DHRSX ASMT GTPBP6 ASMTL SLC25A6 ZBED1 IL3RA SHOX CRLF2 CSF2RA PLCXD1 MIR3690 LINC00685 CD99 CD99P1 LINC00102
P2RY8 AKAP17A CCDC57 CRAMP1 SNORA30 IGH CCDC190 ARL13B NSUN3 DHFR2 STX19 PROS1 KCNT2 MACROD2 DMRT3 DMRT2 KANK1 DMRT1 DOCK8-AS1 ZNG1A FOXD4 LOC100287072 DOCK8 RANBP6 PLGRKT
MIR4665 MLANA BRD10 ERMP1 LCE1E H2BC20P H3C14 H2AC19 H4C14 LCE1D SI SERPINI2 SLITRK3 BCHE LINC02912 SOX2 SOX2-OT ZBBX GOLIM4 SERPINI1 WDR49 PDCD10 MIR551B EGFEM1P MECOM
IGHG1 IGHE IGHD ADAM6 FAM30A LINC00226 PVT1

Low copy number (6):
GYPA GYPB UGT2B28 ZNF596 RPL23AP53 STS

Set: NCI-H810
disease: large cell; neuroendocrine; carcinoma; non-small cell lung cancer (Cell Line Ontology, CLO_0008117)
